Organism: Saccharomyces cerevisiae
Source: YeastEnrichr library GO Biological Process 2018
Set type: genes annotated to a Gene Ontology biological process

Genes (9):
- POP5 (RNA-binding protein POP5)
- SDH5 (succinate dehydrogenase assembly factor SDH5)
- GCV3 (glycine decarboxylase subunit H)
- LYS5 (holo-)
- LIP5 (lipoate synthase)
- LIP2 (lipoyl(octanoyl) transferase LIP2)
- SAT4 (serine/threonine protein kinase SAT4)
- AIM22 (putative lipoate--protein ligase)
- PPT2 (holo-)

Gene set: protein-cofactor linkage (GO:0018065)
